# mesodermal cell migration

Organism: Danio rerio
Source: FishEnrichr library Phenotype GeneRIF Predicted zscore
Set type: genes predicted for the term from their co-expression with genes already linked to it

Genes (99):
- ajuba (ajuba LIM protein)
- akap12b (A-kinase anchoring protein 12b)
- alcamb (activated leukocyte cell adhesion molecule b)
- amotl2a (angiomotin like 2a)
- apela (apelin receptor early endogenous ligand)
- arf1 (ARF GTPase 1)
- arf5 (ADP-ribosylation factor 5)
- asb11 (ankyrin repeat and SOCS box containing 11)
- bmp2b (bone morphogenetic protein 2b)
- bms1 (BMS1 ribosome biogenesis factor)
- ccnd1 (cyclin D1)
- cdc25b (cell division cycle 25B)
- cdc6 (cell division cycle 6 homolog (S. cerevisiae))
- cdt1 (chromatin licensing and DNA replication factor 1)
- cdx4 (caudal type homeobox 4)
- chd7 (chromodomain helicase DNA binding protein 7)
- ctcf (CCCTC-binding factor (zinc finger protein))
- ctnna1 (catenin alpha 1)
- cyp26a1 (cytochrome P450 family 26 subfamily A member 1)
- ddx27 (DEAD-box helicase 27)
- ddx39ab (DExD-box helicase 39Ab)
- dkc1 (dyskerin pseudouridine synthase 1)
- dld (deltaD)
- dtl (denticleless E3 ubiquitin protein ligase adapter)
- dvl2 (dishevelled segment polarity protein 2)
- efnb2b (ephrin B2b)
- elavl1a (ELAV like RNA binding protein 1a)
- esco2 (establishment of sister chromatid cohesion N-acetyltransferase 2)
- etv4 (ETS variant transcription factor 4)
- ezh2 (enhancer of zeste 2 polycomb repressive complex 2 subunit)
- fbl (fibrillarin rRNA 2'-O-methyltransferase)
- fgf3 (fibroblast growth factor 3)
- fgfr1a (fibroblast growth factor receptor 1a)
- foxi1 (forkhead box i1)
- fzd7a (frizzled class receptor 7a)
- fzd7b (frizzled class receptor 7b)
- gar1 (GAR1 ribonucleoprotein)
- gpc4 (glypican 4)
- gsc (goosecoid)
- gspt1l (G1 to S phase transition 1, like)
- hcfc1a (host cell factor C1a)
- hdac1 (histone deacetylase 1)
- her1 (hairy-related 1)
- her7 (hairy and enhancer of split related-7)
- hes3 (hes family bHLH transcription factor 3)
- hes6 (hes family bHLH transcription factor 6)
- hspb1 (heat shock protein family B (small) member 1)
- id1 (inhibitor of DNA binding 1, HLH protein)
- igf2bp1 (insulin like growth factor 2 mRNA binding protein 1)
- itga5 (integrin subunit alpha 5)
- kri1 (KRI1 homolog)
- lamb1a (laminin subunit beta 1a)
- lfng (LFNG O-fucosylpeptide 3-beta-N-acetylglucosaminyltransferase)
- lft1 (lefty1)
- mapk14a (mitogen-activated protein kinase 14a)
- metap2b (methionyl aminopeptidase 2b)
- mych (myelocytomatosis oncogene homolog)
- ncaph (non-SMC condensin I complex, subunit H)
- nipblb (NIPBL cohesin loading factor b)
- nucleolin (nucleolin multifunctional protein)
- panx1a (pannexin 1a)
- pes1 (pescadillo ribosomal biogenesis factor 1)
- pnn (pinin, desmosome associated protein)
- pou5f3 (POU domain, class 5, transcription factor 3)
- prim1 (DNA primase subunit 1)
- rac1a (Rac family small GTPase 1a)
- rarab (retinoic acid receptor, alpha b)
- rbmx (RNA binding motif protein X-linked)
- ror2 (receptor tyrosine kinase-like orphan receptor 2)
- ryk (receptor like tyrosine kinase)
- sae1 (SUMO1 activating enzyme subunit 1)
- sall4 (spalt-like transcription factor 4)
- selenoh (selenoprotein H)
- sfrp1a (secreted frizzled-related protein 1a)
- slc43a1a (solute carrier family 43 member 1a)
- smad5 (SMAD family member 5)
- smarca4a (SWI/SNF related BAF chromatin remodeling complex subunit ATPase 4a)
- smo (smoothened, frizzled class receptor)
- snai1a (snail family zinc finger 1a)
- snu13b (SNU13 homolog, small nuclear ribonucleoprotein b (U4/U6.U5))
- snw1 (SNW domain containing 1)
- sox11b (SRY-box transcription factor 11b)
- sox3 (SRY-box transcription factor 3)
- ssrp1a (structure specific recognition protein 1a)
- stm (starmaker)
- tbx16 (T-box transcription factor 16)
- tbxta (T-box transcription factor Ta)
- tcf3a (transcription factor 3a)
- tdgf1 (teratocarcinoma-derived growth factor 1)
- tp53 (tumor protein p53)
- ttk (ttk protein kinase)
- vangl2 (VANGL planar cell polarity protein 2)
- vgll4l (vestigial like 4 like)
- vox (ventral homeobox)
- vrtn (vertebrae development associated)
- wls (Wnt ligand secretion mediator)
- wnt5b (wingless-type MMTV integration site family, member 5b)
- yap1 (Yes1 associated transcriptional regulator)
- ybx1 (Y box binding protein 1)
